# MYCN (MYCN proto-oncogene, bHLH transcription factor)

Organism: Homo sapiens
Source: ChEA3 tissue library, liver
Content: genes co-expressed with the factor in samples of this tissue

Co-expressed genes (300):
MEX3A RP1-52J10.9 LHX1 AC090954.5 RP11-639F1.2 RP11-59O2.1 AF003529.2 KCNJ10 AC125238.3 RP3-437C15.1 MACROH2A2 ALDH7A1P4 IGFBPL1 RP11-160N1.11 RP11-746P2.3 PLD2 LA16C-360H6.2 HNRNPA3P3 TEKT2 LCE3A TRIB2 HS6ST1 RP11-397A15.4 GLUD2 RP1-203P18.1
CYP4F33P MESTP4 RP5-1068H6.1 TBXT OR13Z2P RP1-159A19.3 U82670.9 CTC-512J14.1 TARBP1 ABCD1P2 RPS7 RP11-96L14.8 RPL23AP6 CACNB4 FATE1 KRT74 RPL6P5 XXBAC-B562F10.12 UGGT1 TEX44 PLCG1 RPL39P3 AC019097.7 RP11-281O15.7 RHBG
MTND1P28 IGDCC3 CSN2 OR6B1 PLSCR5 SAPCD1 MRPL40P1 PNMA3 RPS3AP1 HSPB1P1 SAMD7 FREM1 RP11-90D4.4 RP11-467L13.4 CHRND CH17-39B16.2 RPS4XP11 VN1R91P VTI1BP3 AC097533.1 RP11-153M7.1 AC138028.1 PHYHIPL L3MBTL1 KLHL23
ZSWIM5 ATP6V1G1P3 RPL35AP DCDC2C DCAF12L2 SALL2 RP4-733B9.1 AL109927.1 OLIG3 AC016700.6 RBMS1 KPRP HMGN2P15 RP13-685P2.7 NPFF RP11-452N17.1 RHOBTB1 RP11-569G9.7 RP11-365D9.1 NAALAD2 RP11-40C6.2 ZSCAN2 ALLC WNT16 RP11-374M1.9
VANGL2 PELP1 THSD7B CYCSP51 RPL27AP SULT1C2 ZMYM3 MSH5 RANP4 SNTG1 GAPDHP22 GLRXP1 CSRNP3 SAGE2P SSC4D DNMT3A ZNF608 HSPE1P5 ZBTB12 C16orf96 SLC7A3 RP11-846F4.10 HTATSF1 ZNF385C TRIM71
KRTAP10-2 HNRNPA3P6 IGLVIVOR22-1 ZNF738 AC005251.3 DPP10 FRAS1 ZNRF3 COL26A1 FBN3 TET1 SP5 TIMCC SALL4P7 LGR5 SAP130 ZNF711 VWA5B2 AC068134.10 GPR119 MAP4K4 AC007875.2 RSL24D1P3 PPM1H COX17P1
PLPPR3 ENPP3 SALL4 MYH3 STXBP4 RPL18AP3 DLG3 RP11-17G11.1 AC017079.3 GSE1 RP11-599J14.2 STK36 PATZ1 FIGN CHD6 ARHGEF11 ST8SIA3 RPS3AP44 QARS HOXA3 FMNL2 DKK1 ARID1A WDR6 FANCG
TMEM18 AC018641.7 IGF2BP1 CCDC180 FAM3B FZD10 GFRA3 RP3-417G15.1 MED12 RP11-583F2.6 AKAP8L IRF2BP2 ZNF423 ATP6V1B1 ROBO1 NT5C3B MSH5-SAPCD1 MRPS18CP6 FGF3 RPS3AP9 OR2C1 DRC11 AC010468.1 SMPD4 GREB1
ZNF625 SP6 LDOC1 B3GALT1 RP11-88H1.1 CPA1 TSPYL3 RP11-49C9.2 LRRC45 TRH AC093166.4 SMOC2 ADAM22 AC079781.7 LIN28A DNMT3B KCNJ9 PBX2 DLX1 INSRR TRPM5 RP1-180M12.1 DISC1 ZC3H18 USP51
TUBA5P RP11-58H15.3 NPAS4 RPS4XP23 MTA3 RPS15A RPL27A NAGPA PUM1 RBM22P4 GPR45 AC066692.3 POU2AF3 ZNF263 ATP6V0CP1 ZNF449 ZNF516 STMN1 CPA5 CKS1BP3 RP11-100G15.7 RP11-746P2.5 FIGNL2 DMRTB1 LRP2
EFCAB8 RP1-138B7.4 DYNLT3P2 RP11-697N18.1 IFT172 RP11-174N3.4 LCE1F RP11-491H9.4 TUB NONO ARHGEF2 TIGD4 RP11-475I24.1 SALL3 RPL23 AKAP8 BEX1 PABPC1L U82671.8 AC005517.3 CPXM1 SDK1 HIC2 ANKRD66 AC090286.2
RP11-83M16.4 BTN2A3P USP10 RP11-1166P10.1 SEMA4C HRC ZNF84 ARID3A PMF1 SSR2 EVX1 BCAM WDR27 ETV4 AC005682.6 ING5 CACHD1 RP13-638C3.6 RP11-697E2.10 ZNF286A ZNF286B SOAT2 TRAPPC12 ASPSCR1 SETD4
